# lacrimal apparatus disease

Organism: Homo sapiens
Source: Harmonizome dataset DISEASES Text-mining Gene-Disease Association Evidence Scores
Set type: disease
Association: gene-disease associations from automated text-mining of biomedical literature
Measurement: association by text-mining

Genes (391):
DCXR, LTF, HSPG2, DNASE1L1, BPIFA2, P2RY2, PRR4, TNF, MUC5B, LYZ, LCN1, AQP5, CD4, LACRT, PPP1R12A, AATF, IL1B, S100A7, GJB6, TLR4, MUC4, MMP9, IL6, PRSS21, ITGAM,
IRAK4, MUC16, S100A9, P2RY14, MUC7, VSIG4, CASP14, DNAJC15, PKD2L2, SPRR1B, CD79A, MUC1, NSD2, ARSI, TGFB1, KLK13, CASP3, ADSL, IL1A, CCL2, S100A8, LYNX1, IVL, STAB1, SH2D1A,
JAK2, HMGB1, FLG, CD40, IFNA4, TTR, CDK5RAP1, DR1, PADI1, PMVK, B4GALNT2, TNFSF18, CADM1, FASLG, CCL20, TFF3, HACD3, CCR5, DNTT, P2RY6, ICAM1, TRIM21, CXCR3, IRAK1BP1, RGPD1,
HLA-C, TLR5, AGFG2, CXCL10, NBAS, TLR3, SPRR1A, APOF, MED4, ITSN2, FN1, GOT1, SPRR2A, MYD88, AOAH, DGKQ, KIR3DL3, JUNB, TLR2, AQP3, MAPK8, PADI3, CD3E, LORICRIN, MSR1,
GOT2, TRPV1, EYA1, PHIP, IL1R1, CD274, EDA, MMP21, RAB10, UACA, LAX1, IKBKB, GALNT12, KLF4, RANGAP1, CCL4, TNPO3, PSIP1, CD40LG, CXCL9, DSG3, E2F7, RNASE7, SASH1, LIPI,
MARVELD2, CCL17, DEFA6, CCL13, LDLR, ALB, SCARF1, TADA3, SLC22A7, MUC2, NR1H3, IL17A, CA6, RAB27B, KIR2DL4, STAT3, NAT10, STAB2, CST4, HACL2, SCARB2, IL10, TRPM8, CDH1, AREG,
CCR7, CD36, CD68, IFNAR1, CCR6, AVIL, P2RY11, PPAN-P2RY11, MEGF6, OCLN, MAP3K8, XCL1, TRIP12, CTSZ, NGF, TAMALIN, CD200, MMP2, TARS2, SCARB1, SACK1H, KRT10, DDX6, SOD2, FKBP2,
MAPK14, KRT1, AIRE, CHRNA4, MMP1, SLC39A6, JUN, XDH, NELFCD, CYP2E1, XCR1, FFAR4, TBX21, FOXP3, DKK4, KDM6B, CCL7, PRG4, TGM3, TANK, MMP13, FAM167A, TLR9, VIL1, RPLP0,
IL1RN, RREB1, RANBP2, TOLLIP, SYVN1, SCGB1D1, ARG1, SLCO1C1, SCGB2A1, DEFA5, IL17C, IKBKE, TWIST2, HDAC11, GLDC, TF, E2F6, ICAM3, SLCO4A1, ICA1, KRT12, ADSS2, MAPK9, EXT1, KRT14,
TLR1, UCN, FRMD6, TNFAIP3, ABCA12, PIP, CCL3, CTSS, TSPO, ADCY9, IRF5, TLR7, FABP7, CLCN2, GAS1, MPO, PRF1, CXCR5, SLURP1, IGF1, PKD2L1, BANK1, CPVL, CD209, CXCL11,
CORO1A, CX3CL1, NPR1, CASP5, ZMYND10, GUCY2C, SHB, PNMA1, TP63, CARD8, PHLPP1, THY1, CCL5, SFTPD, IRF3, TIMP1, TRPV2, PDCD1LG2, IRAK3, DCT, MLLT1, FLNA, MAEA, IL21, AZU1,
DEFB4A, DEFB1, SIX5, PTPRJ, SIX1, TFAP2A, BPI, IGLV2-14, CRP, MMUT, CLU, SLC5A5, HES5, PTGDR2, IGHV4-39, CLDN1, TADA1, SOCS3, SMUG1, CLDN7, ACE2, RHO, TBX2, NDUFS2, PIGR,
RBP1, MMP8, SLC12A1, RNASEH2A, SSB, CRYZ, SIGLEC10, CENPB, IGHV5-51, AICDA, CHRM3, PRRC2A, SIX3, SOCS2, PRDX6, TXNL4B, CAMP, NMT1, TNFSF13B, S100A6, BMP6, SP6, SLC17A5, PTGDS, AQP4,
HAND1, TOP3A, GATA3, RAG1, HLA-DMA, CD80, GGT1, SERPINA7, FTH1, FTL, JAK3, GZMB, KITLG, ST8SIA2, BCL6, TG, LRP5, KMT2A, VCAM1, AARS1, SALL1, STAT6, IFNL1, ANG, CCL22,
GLB1, BCAN, PTPRC, LY75, FADD, PLK2, APOLD1, TSLP, NPTXR, C3AR1, KRT5, IQGAP1, TNIP1, PRKD1, CCL27, MIRLET7B, GLUL, PLA2G2A, HLA-DRB1, TAC1, CCN2, C3, CRHR2, SRC, PNP,
MT3, BAX, IGFBP7, MRI1, GPBAR1, POU5F1B, RAB3D, VAMP2, ARPP21, CCNB1, NRTN, KRT15, SCAI, LGALS9, BOC, HBEGF
